microRNA set: defense response to tumor cell (GO:0002357)
Species: Homo sapiens
Database: miEAA, GO Annotations indirect mature

microRNAs (223):
hsa-miR-8085, hsa-miR-323a-3p, hsa-miR-6835-3p, hsa-miR-425-5p, hsa-miR-29a-3p, hsa-miR-3117-5p, hsa-miR-4300, hsa-miR-3674, hsa-miR-448, hsa-miR-30c-5p, hsa-miR-15a-5p, hsa-miR-6881-3p, hsa-miR-4478, hsa-miR-4680-3p, hsa-miR-129-5p, hsa-miR-2392, hsa-let-7g-5p, hsa-miR-3666, hsa-let-7c-5p, hsa-miR-6845-3p, hsa-miR-1233-5p, hsa-miR-3918, hsa-miR-302b-3p, hsa-miR-518a-5p, hsa-miR-1236-3p,
hsa-miR-7111-3p, hsa-miR-20a-5p, hsa-miR-3976, hsa-miR-520c-3p, hsa-miR-744-5p, hsa-miR-3201, hsa-miR-769-3p, hsa-miR-141-3p, hsa-miR-302a-5p, hsa-miR-6780a-3p, hsa-miR-29c-3p, hsa-miR-21-5p, hsa-miR-3614-5p, hsa-miR-373-3p, hsa-miR-20b-5p, hsa-miR-335-5p, hsa-miR-106a-5p, hsa-miR-6883-3p, hsa-miR-135b-5p, hsa-miR-30c-2-3p, hsa-miR-186-5p, hsa-miR-5011-5p, hsa-miR-1247-3p, hsa-miR-5000-3p, hsa-miR-302a-3p,
hsa-miR-651-5p, hsa-miR-30b-5p, hsa-miR-301a-3p, hsa-miR-877-3p, hsa-miR-454-3p, hsa-miR-145-5p, hsa-miR-152-3p, hsa-miR-296-3p, hsa-miR-1289, hsa-miR-103a-3p, hsa-miR-663a, hsa-miR-3913-3p, hsa-miR-30e-5p, hsa-miR-1277-5p, hsa-miR-320a-3p, hsa-miR-4795-5p, hsa-miR-591, hsa-miR-3134, hsa-miR-106b-5p, hsa-miR-10a-5p, hsa-miR-6866-5p, hsa-miR-3605-5p, hsa-miR-8068, hsa-miR-30a-5p, hsa-miR-920,
hsa-miR-578, hsa-miR-526b-3p, hsa-miR-153-3p, hsa-miR-4671-3p, hsa-miR-519a-3p, hsa-miR-6788-5p, hsa-miR-25-3p, hsa-miR-642b-5p, hsa-miR-301b-3p, hsa-miR-6090, hsa-miR-670-3p, hsa-miR-4295, hsa-miR-4786-5p, hsa-miR-4656, hsa-miR-526b-5p, hsa-miR-10b-5p, hsa-miR-214-3p, hsa-miR-6128, hsa-miR-615-3p, hsa-miR-6749-3p, hsa-miR-124-3p, hsa-miR-875-3p, hsa-miR-3182, hsa-let-7e-5p, hsa-miR-3190-3p,
hsa-miR-3125, hsa-miR-3919, hsa-miR-4782-5p, hsa-miR-4703-3p, hsa-miR-4282, hsa-miR-218-5p, hsa-miR-5089-5p, hsa-let-7b-5p, hsa-miR-6500-3p, hsa-miR-3162-3p, hsa-miR-34a-5p, hsa-miR-7113-3p, hsa-miR-6878-5p, hsa-miR-155-5p, hsa-miR-107, hsa-miR-516b-5p, hsa-miR-4534, hsa-miR-6758-5p, hsa-miR-6731-5p, hsa-miR-520a-3p, hsa-miR-1303, hsa-miR-1-3p, hsa-miR-519b-3p, hsa-miR-367-3p, hsa-miR-375-3p,
hsa-miR-3916, hsa-miR-302d-3p, hsa-miR-599, hsa-miR-4669, hsa-miR-205-5p, hsa-miR-128-3p, hsa-miR-607, hsa-miR-548c-3p, hsa-miR-4777-5p, hsa-miR-4791, hsa-miR-339-5p, hsa-miR-450b-3p, hsa-miR-30c-1-3p, hsa-miR-6077, hsa-miR-4797-5p, hsa-miR-96-5p, hsa-miR-302c-3p, hsa-miR-372-3p, hsa-miR-527, hsa-miR-206, hsa-miR-520d-3p, hsa-miR-569, hsa-miR-4305, hsa-miR-5684, hsa-miR-4446-3p,
hsa-miR-3657, hsa-miR-3161, hsa-miR-6859-5p, hsa-miR-6885-3p, hsa-miR-5580-3p, hsa-miR-331-3p, hsa-miR-376c-3p, hsa-miR-6512-3p, hsa-miR-5088-5p, hsa-miR-1238-3p, hsa-miR-6769a-3p, hsa-miR-32-5p, hsa-miR-17-5p, hsa-miR-6730-3p, hsa-miR-7515, hsa-miR-6778-5p, hsa-miR-1261, hsa-miR-877-5p, hsa-miR-135a-5p, hsa-miR-200a-3p, hsa-miR-1299, hsa-miR-125b-5p, hsa-miR-19a-3p, hsa-miR-519c-3p, hsa-miR-6856-5p,
hsa-miR-16-5p, hsa-miR-5093, hsa-miR-19b-3p, hsa-miR-340-5p, hsa-miR-130a-3p, hsa-miR-3154, hsa-miR-1324, hsa-miR-520e-3p, hsa-miR-302e, hsa-miR-190a-3p, hsa-miR-424-5p, hsa-miR-6720-5p, hsa-miR-4319, hsa-miR-519d-3p, hsa-miR-624-3p, hsa-miR-5587-3p, hsa-miR-496, hsa-miR-4436a, hsa-miR-5591-5p, hsa-miR-125a-5p, hsa-miR-92a-3p, hsa-miR-6730-5p, hsa-miR-4422, hsa-miR-3127-5p, hsa-miR-137-3p,
hsa-miR-30d-5p, hsa-miR-520b-3p, hsa-miR-512-3p, hsa-let-7d-5p, hsa-miR-324-5p, hsa-miR-7-5p, hsa-miR-3929, hsa-miR-8082, hsa-miR-6849-3p, hsa-miR-517-5p, hsa-miR-9-5p, hsa-miR-3149, hsa-miR-93-5p, hsa-miR-940, hsa-miR-3160-3p, hsa-miR-570-3p, hsa-let-7a-5p, hsa-miR-130b-3p, hsa-miR-1225-3p, hsa-miR-6770-5p, hsa-miR-5706, hsa-miR-6726-5p, hsa-miR-3620-3p
